Gene list: regulation of organ morphogenesis (GO:2000027)
Species: Caenorhabditis elegans
Database: WormEnrichr library GO Biological Process GeneRIF
Set type: genes linked to the term through PubMed papers that mention both

Genes (35):
- alr-1 (Homeobox ARX homolog alr-1)
- cgt-1 (Ceramide glucosyltransferase 1)
- cgt-2 (Ceramide glucosyltransferase 2)
- cgt-3 (Ceramide glucosyltransferase 3)
- daf-16 (Forkhead box protein O)
- daf-2 (Insulin-like receptor subunit beta;Protein kinase domain-containing protein;receptor protein-tyrosine kinase)
- dsh-1 (DiSHevelled related)
- dsh-2 (DiSHevelled related)
- elt-2 (Transcription factor elt-2)
- elt-7 (Transcription factor elt-7)
- ets-4 (Transcription factor ets-4)
- hlh-2 (Helix-loop-helix protein hlh-2)
- hlh-6 (Helix-loop-helix protein 6)
- hlh-8 (Twist-related protein)
- ina-1 (Integrin alpha ina-1)
- lag-1 (Suppressor of hairless protein homolog)
- let-60 (Ras protein let-60)
- lin-12 (lin-12/Notch intracellular domain)
- lin-35 (Retinoblastoma-like protein homolog lin-35)
- lin-39 (Homeobox protein lin-39)
- nhr-67 (Nuclear hormone receptor family member nhr-67)
- par-3 (PDZ domain-containing protein;Partitioning defective protein 3)
- pat-2 (Integrin alpha pat-2)
- pha-4 (Defective pharyngeal development protein 4)
- png-1 (Peptide-N(4)-(N-acetyl-beta-glucosaminyl)asparagine amidase)
- prkl-1 (LIM zinc-binding domain-containing protein)
- rad-23 (UV excision repair protein RAD23)
- sma-1 (Spectrin beta chain)
- tbx-2 (T-box protein 2)
- ubc-18 (Ubiquitin-conjugating enzyme E2 ubc-18)
- vab-23 (C4H2-type domain-containing protein)
- vab-3 (Paired box protein 6 homolog)
- vang-1 (Vang-like protein)
- vbh-1 (RNA helicase)
- wts-1 (Serine/threonine-protein kinase WARTS homolog)
